Organism: Homo sapiens
Source: TargetScanHuman 8.0
Method: default predictions from seed matches in 3' UTRs; a lower score predicts stronger repression

Cumulative weighted context++ score -0.4 or lower (32):
- TIMM23 (translocase of inner mitochondrial membrane 23)
- INSIG2 (insulin induced gene 2)
- MAEA (macrophage erythroblast attacher, E3 ubiquitin ligase)
- PPIH (peptidylprolyl isomerase H)
- TES (testin LIM domain protein)
- SNN (stannin)
- NOVA1 (NOVA alternative splicing regulator 1)
- ABCC8 (ATP binding cassette subfamily C member 8)
- BMP10 (bone morphogenetic protein 10)
- AP1S1 (adaptor related protein complex 1 subunit sigma 1)
- GPR34 (G protein-coupled receptor 34)
- RGS17 (regulator of G protein signaling 17)
- ZNF804A (zinc finger protein 804A)
- PPTC7 (protein phosphatase targeting COQ7)
- RASL11B (RAS like family 11 member B)
- RTN4 (reticulon 4)
- PEX5 (peroxisomal biogenesis factor 5)
- FOXG1 (forkhead box G1)
- CCDC178 (coiled-coil domain containing 178)
- CRISPLD1 (cysteine rich secretory protein LCCL domain containing 1)
- MINDY3 (MINDY lysine 48 deubiquitinase 3)
- LSM11 (LSM11, U7 small nuclear RNA associated)
- TNKS2 (tankyrase 2)
- GPX8 (glutathione peroxidase 8 (putative))
- HDIP1 (HDAC and MIER1 interacting protein 1)
- RP11-122A3.2
- KMT2E (lysine methyltransferase 2E (inactive))
- HNRNPA3 (heterogeneous nuclear ribonucleoprotein A3)
- HNRNPA1 (heterogeneous nuclear ribonucleoprotein A1)
- TLX2 (T cell leukemia homeobox 2)
- PRDM12 (PR/SET domain 12)
- NDFIP1 (Nedd4 family interacting protein 1)

Score from -0.4 to -0.2 (128):
- ABTB2 (ankyrin repeat and BTB domain containing 2)
- AKIRIN2 (akirin 2)
- ANKRD1 (ankyrin repeat domain 1)
- ANKRD44 (ankyrin repeat domain 44)
- APP (amyloid beta precursor protein)
- AQP4 (aquaporin 4)
- ATP5F1E (ATP synthase F1 subunit epsilon)
- ATP5MC3 (ATP synthase membrane subunit c locus 3)
- B3GALNT2 (beta-1,3-N-acetylgalactosaminyltransferase 2)
- B3GAT1 (beta-1,3-glucuronyltransferase 1)
- BTAF1 (B-TFIID TATA-box binding protein associated factor 1)
- CBX3 (chromobox 3)
- CCN3 (cellular communication network factor 3)
- CCNJ (cyclin J)
- CD81 (CD81 molecule)
- CDKN2B (cyclin dependent kinase inhibitor 2B)
- CDYL (chromodomain Y like)
- CHODL (chondrolectin)
- CMIP (c-Maf inducing protein)
- CNST (consortin, connexin sorting protein)
- COG3 (component of oligomeric golgi complex 3)
- COQ10B (coenzyme Q10B)
- CPNE8 (copine 8)
- CREBZF (CREB/ATF bZIP transcription factor)
- CTH (cystathionine gamma-lyase)
- CXXC4 (CXXC finger protein 4)
- DLX5 (distal-less homeobox 5)
- EIF4E (eukaryotic translation initiation factor 4E)
- EIF4G2 (eukaryotic translation initiation factor 4 gamma 2)
- ELAVL3 (ELAV like RNA binding protein 3)
- ELF1 (E74 like ETS transcription factor 1)
- EMP2 (epithelial membrane protein 2)
- EPC2 (enhancer of polycomb 2)
- ETV1 (ETS variant transcription factor 1)
- EWSR1 (EWS RNA binding protein 1)
- FAM168B (family with sequence similarity 168 member B)
- FAM81A (family with sequence similarity 81 member A)
- FAM91A1 (family with sequence similarity 91 member A1)
- FBXO32 (F-box protein 32)
- FBXO33 (F-box protein 33)
- FBXO45 (F-box protein 45)
- FHIP2A (FHF complex subunit HOOK interacting protein 2A)
- FMC1-LUC7L2 (FMC1-LUC7L2 readthrough)
- FRMD6 (FERM domain containing 6)
- FSTL1 (follistatin like 1)
- FZD2 (frizzled class receptor 2)
- FZD3 (frizzled class receptor 3)
- GPCPD1 (glycerophosphocholine phosphodiesterase 1)
- GRID1 (glutamate ionotropic receptor delta type subunit 1)
- GRIP1 (glutamate receptor interacting protein 1)
- GSDME (gasdermin E)
- GTF2B (general transcription factor IIB)
- H2AZ2 (H2A.Z variant histone 2)
- HAPLN1 (hyaluronan and proteoglycan link protein 1)
- HAPSTR1 (HUWE1 associated protein modifying stress responses)
- HDGFL3 (HDGF like 3)
- HIF1A (hypoxia inducible factor 1 subunit alpha)
- HMGA2-AS1 (HMGA2 antisense RNA 1)
- HMGB3 (high mobility group box 3)
- HMGCR (3-hydroxy-3-methylglutaryl-CoA reductase)
- HNF4G (hepatocyte nuclear factor 4 gamma)
- IPO7 (importin 7)
- IQCJ-SCHIP1 (IQCJ-SCHIP1 readthrough)
- JAM3 (junctional adhesion molecule 3)
- KCNAB3 (potassium voltage-gated channel subfamily A regulatory beta subunit 3)
- KDM3A (lysine demethylase 3A)
- KIAA1671 (KIAA1671)
- KIF13A (kinesin family member 13A)
- LARP4 (La ribonucleoprotein 4)
- LGR5 (leucine rich repeat containing G protein-coupled receptor 5)
- LPAR1 (lysophosphatidic acid receptor 1)
- LUC7L2 (LUC7 like 2, pre-mRNA splicing factor)
- MAP7D1 (MAP7 domain containing 1)
- MAPK14 (mitogen-activated protein kinase 14)
- MAPRE1 (microtubule associated protein RP/EB family member 1)
- MARK1 (microtubule affinity regulating kinase 1)
- MASTL (microtubule associated serine/threonine kinase like)
- METAP1 (methionyl aminopeptidase 1)
- MEX3B (mex-3 RNA binding family member B)
- MSRB3 (methionine sulfoxide reductase B3)
- MYCBP (MYC binding protein)
- NADK2 (NAD kinase 2, mitochondrial)
- NCKAP1 (NCK associated protein 1)
- NFIB (nuclear factor I B)
- NR5A2 (nuclear receptor subfamily 5 group A member 2)
- NREP (neuronal regeneration related protein)
- NUDT10 (nudix hydrolase 10)
- PARD6B (par-6 family cell polarity regulator beta)
- PAXBP1 (PAX3 and PAX7 binding protein 1)
- PCF11 (PCF11 cleavage and polyadenylation factor subunit)
- PHF13 (PHD finger protein 13)
- PLPP3 (phospholipid phosphatase 3)
- PPP2R5A (protein phosphatase 2 regulatory subunit B'alpha)
- PPP4R3B (protein phosphatase 4 regulatory subunit 3B)
- PRKACB (protein kinase cAMP-activated catalytic subunit beta)
- RASA1 (RAS p21 protein activator 1)
- RHOQ (ras homolog family member Q)
- RNF135 (ring finger protein 135)
- ROBO2 (roundabout guidance receptor 2)
- RTN4RL1 (reticulon 4 receptor like 1)
- SAMD12 (sterile alpha motif domain containing 12)
- SCHIP1 (schwannomin interacting protein 1)
- SCN1A (sodium voltage-gated channel alpha subunit 1)
- SCO1 (synthesis of cytochrome C oxidase 1)
- SERINC3 (serine incorporator 3)
- SLAIN1 (SLAIN family member 1)
- SLC16A1 (solute carrier family 16 member 1)
- SLC2A13 (solute carrier family 2 member 13)
- SLC35A2 (solute carrier family 35 member A2)
- SLC44A1 (solute carrier family 44 member 1)
- SLC4A4 (solute carrier family 4 member 4)
- SPAG9 (sperm associated antigen 9)
- SSPN (sarcospan)
- STARD13 (StAR related lipid transfer domain containing 13)
- STRN3 (striatin 3)
- TCF12 (transcription factor 12)
- TCF4 (transcription factor 4)
- TENT4B (terminal nucleotidyltransferase 4B)
- TMPRSS2 (transmembrane serine protease 2)
- TSLIG2 (tRNA splicing ligase complex subunit 2)
- TTK (TTK protein kinase)
- UBE2D3 (ubiquitin conjugating enzyme E2 D3)
- UBE2E1 (ubiquitin conjugating enzyme E2 E1)
- UBE2H (ubiquitin conjugating enzyme E2 H)
- UPRT (uracil phosphoribosyltransferase homolog)
- VSX2 (visual system homeobox 2)
- VWC2L (von Willebrand factor C domain containing 2 like)
- ZFHX4 (zinc finger homeobox 4)

Score weaker than -0.2, or not scored (477):
AAK1 ABCB11 ABHD2 ABI2 ACSL6 ACVR1B ACVR2B ADAM17 ADAMTS5 ADGRG1 ADGRL2 ADPGK AFAP1 AFF3 AGPS AKAP13 AKT3 AMBRA1 ANGEL2 ANK1 ANKRD11 ANKRD17 ANKRD33B ANKRD52 ANKS1A
AP4E1 APC AQP2 ARHGDIB ARL8A ARPC4 ARSJ ATF2 ATG7 ATP10D ATP1B2 ATRX AZIN1 B4GALT1 BAZ2B BCL11B BCLAF3 BDNF BEND6 BICRA BMPR1A BRPF1 BRSK2 BZW1 C11orf87
C17orf75 C1orf21 C6orf141 C8orf44-SGK3 CACNA1C CACNA2D2 CAMK1D CAMK2N1 CAMSAP2 CAND1 CASTOR2 CAV3 CCDC117 CCDC71L CDC42EP3 CDH2 CDKN1A CDS2 CELF2 CENPP CEP104 CEP57 CEP57L1 CFAP418 CHD7
CHRAC1 CHSY1 CKAP4 CNOT7 CNTNAP5 COL5A1 COX7C CPD CREB1 CREM CSMD1 CSNK1A1 CSRNP2 CYBRD1 DAB2IP DAG1 DCAF10 DCAF7 DCP2 DDX3X DENR DGKI DMD DNAAF9 DNAJC5
DPP8 DPYSL5 DR1 DYNC1LI1 DYRK2 EBF3 EHMT1 EIF5B ELF5 ELOC EMSY EPS8 ERLIN1 ERMN ERO1A ESRP1 ETFDH FAM168A FAM171B FAM199X FAM204A FBN1 FBXL3 FBXO11 FGF9
FIRRM FOSL2 FOXC1 FOXF1 FOXO1 FOXP1 FOXP2 FRMD4A FZD4 G3BP1 GAN GET4 GJA9 GLI3 GMCL1 GNAQ GOLGA1 GOLGB1 GPATCH2 GPR135 GPR62 GPSM2 GRAMD1B GREB1 GRID2
GRM5 GSK3B GUF1 HCN1 HIPK2 HMGB1 HMGB2 HNRNPDL HNRNPK HNRNPR HNRNPU HNRNPUL2 HOXA4 HOXD12 HS6ST2 HSP90B1 HSPH1 IDH2 IGF2R IKZF1 IKZF4 IL1RAPL1 IPMK IQSEC1 IRAG1
ITGB8 ITSN1 JAK2 JAKMIP2 KAT6B KCMF1 KCNB1 KCND3 KCNK12 KCNN3 KCNQ3 KLF12 KLF15 KLHL28 KMT2D KPNA2 KPNA5 KPNA6 KRAS KRR1 LDLRAD4 LGR4 LINC02898 LMX1A LPCAT3
LPGAT1 LRCH4 LRIG2 LRP6 LRRC7 LRRTM3 LSM14A LSM14B LZIC MAFK MAP2K4 MAP3K1 MAP3K9 MBD2 MBNL3 MBTPS2 MCOLN2 MED14 MEF2D MEGF9 MEIS1 MFSD6 MIDN MIER1 MINDY2
MITF MKRN2 MLEC MLLT3 MOB1A MON2 MPHOSPH9 MRGBP MSH6 MSI1 MTCL2 MTDH MTMR2 MTSS2 MXD1 MYLK MYO10 MYO19 MYO9B MYT1L NAA15 NACC1 NACC2 NCAM2 NCK1
NFASC NFAT5 NFIA NOTCH1 NPAS3 NPAT NRIP1 NRP1 NRXN3 NSD1 NUFIP2 NYAP2 OGA OTUD7A PAPOLG PAX8 PBXIP1 PCDH11Y PDE4A PDE4D PDE7A PERP PEX7 PFKFB2 PGAM1
PGAP1 PHACTR2 PHF3 PHF6 PHLDA1 PIP4P2 PIP5K1C PISD PKNOX1 PLCG1 PLEKHM3 PLPPR5 PLXNA2 PMEPA1 PMM2 POU2F2 PPARGC1B PPIP5K2 PPP1CB PPP6C PRDM16 PRICKLE1 PRRT4 PSMB5 PTPN11
PTPN9 PTPRG PTPRJ PTPRK PTPRU PURB PURG PYGO1 QTMAN RAB11A RAB11FIP1 RAB11FIP4 RAB21 RAB39B RABEP1 RALGAPB RALGPS1 RASA2 RASAL2 RASD2 RBFOX2 RBM15B RBM7 RBMS1 RBMS2
RBMS3 REL REV1 RGMA RICTOR RIMKLA RMND5A RMND5B RNF125 ROCK1 RORA RPS6KA3 RSBN1L RSF1 RTN2 RUNX2 RUNX3 SAP18 SAP30L SATB1 SCAI SCN4B SCRIB SENP2 SEPTIN11
SESN3 SESTD1 SETBP1 SETD9 SFPQ SGK3 SH3PXD2A SHANK2 SHH SHISA6 SHROOM3 SIM1 SKP1 SLC20A2 SLC23A2 SLC25A53 SLC29A4 SLC38A2 SLC39A14 SLC4A8 SLC7A2 SLC8A1 SMC3 SNTB2 SNX9
SORBS1 SORT1 SOX13 SOX5 SOX9 SPCS3 SPOCK1 SPRY3 SPTBN1 SPTLC2 SRGAP3 SRRM4 SRSF1 SRSF10 SS18 SSBP2 SSH1 ST6GALNAC3 STEAP2 STIM2 STX7 SUPT16H TAOK1 TBC1D19 TBL1X
TBL1XR1 TBX18 TBX20 TEAD1 TECTA TENM1 TET3 TEX261 TGIF2 THAP1 THBS1 THBS2 TMED7 TMEM11 TMEM132D TMOD1 TNIK TOP1 TPRG1 TRAPPC8 TRERF1 TRIM24 TRIM44 TRIP11 TSC22D1
TSC22D2 TSHZ2 TSR2 TTBK2 TULP4 TXNDC12 UBA6 UBE2B UBE2V2 UBE2W UBR5 UGGT1 UNC119 USP24 USP38 USP47 USP49 VANGL1 VANGL2 VAV2 VLDLR VPS13D WAC XKRX XPO4
XYLT1 YTHDF3 YWHAZ ZBTB10 ZBTB20 ZBTB41 ZC3H11A ZC3H12B ZEB2 ZFAND5 ZFHX3 ZFP30 ZFP36L2 ZKSCAN1 ZMAT3 ZMYM2 ZNF148 ZNF24 ZNF292 ZNF436-AS1 ZNF532 ZNF609 ZNF618 ZNF641 ZNF704
ZNRF3 ZSWIM5

microRNA family: miR-582-5p (seed UACAGUU)
Members: hsa-miR-582-5p UUACAGUUGUUCAACCAGUUACU
